# MSap(WBbt:0006744)

Organism: Caenorhabditis elegans
Source: WormEnrichr library Anatomic Associations WormBase 2018
Set type: genes associated with an anatomical structure

Genes (24):
ceh-51, egl-18, elt-6, gsr-1, hlh-1, hlh-25, hlh-27, inx-3, med-1, mes-3, mrg-1, nhr-2, nit-1, plp-1, scc-1, sdz-1, sdz-31, sdz-33, sdz-36, sdz-38, sdz-4, sun-1, tbx-35, unc-40
